# L-lysine transmembrane transport

Organism: Escherichia coli K-12
Source: Gene Ontology annotations
Aspect: biological process
Evidence codes: IDA direct assay; IEA electronic annotation; IMP mutant phenotype

The directed movement of L-lysine across a membrane.

Genes annotated directly (2):
- cadB (lysine:cadaverine antiporter): involved in, IDA PMID:14982633
- lysO (L-lysine/thialysine exporter): acts upstream of or within, IMP PMID:25845847 | involved in, IEA

Further genes annotated to more specific terms (1):
- lysP (lysine:H(+) symporter)

Identifier: GO:1903401
Parent terms: is a L-lysine transport; is a L-alpha-amino acid transmembrane transport
Child terms with annotated genes: L-lysine import across plasma membrane (1)
